Organism: Rattus norvegicus
Source: miEAA, KEGG mature

microRNAs (6):
rno-let-7a-5p rno-let-7d-5p rno-let-7e-5p rno-miR-1-3p rno-miR-29b-1-5p rno-miR-494-3p

microRNA set: Mineral absorption
